# metanephric capsule specification

Organism: Rattus norvegicus
Source: Gene Ontology annotations
Aspect: biological process
Evidence codes: ISO sequence orthology; ISS sequence or structural similarity

The regionalization process in which the identity of the metanephric capsule is specified. Identity is considered to be the aggregate of characteristics by which a structure is recognized.

Genes annotated directly (1):
- Foxd1 (forkhead box D1): involved in, ISS; ISO

Identifier: GO:0072267
Parent terms: is a renal capsule specification; is a pattern specification involved in metanephros development; part of metanephric capsule formation
